Organism: Homo sapiens
Source: ChEA3, GTEx co-expression library
Content: the 300 genes whose expression follows the factor's most closely across GTEx samples

Co-expressed genes (300):
TH, PNMT, DBH, FEV, SLC18A1, CHRNA3, LINC00682, TPBGL, PHOX2B, TLX2, EPHA8, TAFA3, KCNG4, SLC6A2, RET, VWA5B2, NPY, RTL1, MIR1224, CYB561, DIABLO, GCH1, CARTPT, CHRNA7, PENK,
NTRK1, CHGA, NGB, DRGX, GRIK1, RFX6, FAM163A, STRA6, GNG8, GALR1, KIF26A, ARC, CHRNB4, NPBWR2, LINC01264, DDC-AS1, NT5DC2, UCN3, CHRNA5, IGF2-AS, SCG2, FAM222A, CRYBA2, MEG9, SLC38A11,
TRPC7, DLK1, SNORD113-3, SNORD114-28, HAND2, VGF, ALK, IGF2, PRLHR, HCRTR1, CHGB, C1orf226, INSRR, LINC01930, FDX1, CYP11A1, KLHDC8B, GATA3-AS1, SCARB1, ECE1, STAR, NKAIN1, SCAP, LINC01982, PORCN,
CYP11B1, LINC02691, RBKS, LINC01679, KCNK3, ALAS1, MIR412, SHC1, GPR3, PRPH, SLC16A9, HAND2-AS1, RAMP1, DDC, GPR68, TMIE, PTPRN, BEGAIN, SH2B3, AS3MT, CYP17A1, CYP21A2, UNC5C, SLC35D3, TMEM114,
RBBP7, CYP26C1, FNDC3A, AKR1B1, ZNF275, LINC01807, HOXB2, GSTA1, ABCB1, H19, KCNH5, DHCR24, ARHGAP36, SLC18A2, CHRFAM7A, CCR10, ABCF3, TFAP2B, CBARP, GSTA4, MC2R, RDX, PEX5, GSTA3, BABAM2,
RD3, MGARP, TANC2, CREBL2, RNU1-3, HSD3B2, LDLR, CIMIP2B, SOAT1, ELAVL4, LONP1, MAP3K15, CLRN1, LINC01502, LINC01778, GNS, NOX3, CTNNAL1, JAZF1, VAT1, CLSTN3, SPRY4, CRCP, KCNMB2, TENT5A,
KCNJ5, IL1RAPL2, ZDBF2, HSPD1, C8orf33, KCNC4, LINC02182, AMHR2, UNC5B, BTBD3, OCRL, SPTSSA, CYB561A3, ELP1, LINC02268, VIP, FBXO9, IL13RA2, C1QTNF1-AS1, CYP21A1P, PCSK1, MRAP, PYY2, MIR137HG, SEPTIN6,
MAP3K5, MRPL49, TUSC3, SLC23A2, SREBF1, DDB1, LRRN3, BAHD1, PAPSS2, INSM1, FDXR, FNDC9, LINC01795, PRDX3, WHRN, KCNN2, HOXA5, L1CAM, CTSA, FLRT1, MCFD2, AGRP, MIR153-1, NME4, EPHX1,
TM7SF2, NOTO, CYB5B, TMEM198, SLC47A1, RMDN2, BSCL2, TTC8, PEX3, CCND2, DNAJB5, AKT1, HSPE1, SLC40A1, ZSWIM5, RARRES2, MIDN, RNF150, MIR379, LINC02287, ZNF836, KLHL4, NSG1, PPIF, PPP2R1A,
AADAC, PBX3, PPIAP46, AP2M1, UROD, CPEB4, ABCD1, HACD3, CREB3, GALM, UNC5D, WNT8B, TBX3, QPCT, GRAMD1B, DRD2, RGN, GPI, NPC1, DDR2, PLEKHA5, LONRF2, LINC00887, LXN, PARM1,
SARM1, NAT9, UNC5A, ASB4, TXLNA, ANKRD52, TKFC, MIR5002, NR0B1, SAMD11, KCNQ1, ADGRV1, JMJD4, MRPL33, OSTM1, SLC8B1, GNPTG, SEMA6A, SYT5, ZNF219, RANBP3, IDH1, STAC, PABPN1L, C2CD2,
ARMC9, CILK1, SMARCA1, HDHD3, AQP11, MYO7A, KCTD3, HTR2B, ALAD, GASK1B, CCDC184, SMIM28, MIR655, FICD, FAM222A-AS1, TESK1, RHBDD2, ROR2, AOX1, LINC01381, PLA2G2C, MEIS1, TCTA, SULT2A1, STARD3

Transcription factor: PHOX2A (paired like homeobox 2A)
